Organism: Mus musculus
Source: ChIP-Atlas target genes
Method: ChIP-seq peaks within 1 kb of the transcription start site, averaged over public experiments; at most 1,000 genes are listed

Genes ranked by mean peak score (160):
Oasl1, Sspn, Asmt, Mtrnr2l7, Plekhg1, Map2k6, Srbd1, Hhip, Fxn, Hoxa4, Zfp382, Zmym5, Plag1, Plxnd1, Anks1b, Slc17a8, Psmd14, Ffar4, Eif1ax, Atf1, Slc4a7, Slc39a1, Cmtm6, Tcn2, Nkpd1,
Fgf13, Cryzl2, Atp5mc1, Ggh, Crebzf, Hltf, Sfi1, Lims1, Ubald2, Gtf2a2, Ccdc61, Aqp9, Ankrd54, Cdk19, Prcc, Urm1, Leprot, Creb3l2, Yif1a, Mlf2, Kmt5c, Slc35d1, H2-T22, Gm6034, Ngdn,
Trmt13, Traf7, Lin52, Aldh6a1, Zbtb5, Tomm40, Tbc1d10b, Rnf5, Mylpf, Hint2, Ska2, Prr11, Ly6g2, H2-T10, Rfx5, A630076J17Rik, Pxmp4, Lgals3bp, Kmt5a, Katnb1, Gna12, Gask1a, Akr1c12, H2bc14, Entpd5,
Adcy10, Wbp1, Fam107b, H3c7, H2bc9, Zfp317, Ubxn6, Hdgfl2, Cxcl10, Rsu1, Eif2ak3, Zfp574, Top2a, Snrpa, Nr5a2, Lrch4, Gm12258, Fitm2, Etv4, Cdca8, BC024978, Airim, Spata31e2, Abi1, Tmub2,
Zkscan5, Nudcd2, Hmmr, Slc17a5, Enthd1, Pramel12, Vkorc1, Cenpa, Ankmy1, Rpl18a, D16Ertd472e, Akr1c19, Shc1, Atg2a, Arl2bp, Lmbr1l, Ppme1, C2cd3, Grpel1, Emp1, Cic, B3galt9, Acmsd, Sp1, Sf3b5,
Gpr108, Evi5l, Elp5, Dcaf15, Ctdnep1, Arsg, Alpk1, Pou2af2, Pla1a, Sp2, Gtpbp1, Nfatc2ip, Uqcrq, Aga, Ushbp1, Txlna, Tmem9, Kxd1, Gnai2, Fbxo6, Babam1, Tmem53, Slc38a7, Armh1, Apon,
Stip1, Or9m1b, Slpi, Cp, Tubb4b, Phb1, Gsta3, Rspry1, Psme3ip1, Nlk

Factor: Ssu72 (Ssu72 RNA polymerase II CTD phosphatase homolog (yeast))
